Disease: epidermolysis bullosa with congenital localized absence of skin and deformity of nails
Species: Xenopus laevis
Database: Alliance of Genome Resources disease annotations
Description: An autosomal dominant dystrophic epidermolysis bullosa characterized by severe blistering of skin and mucous membranes, congenital absence of skin on the lower extremities and congenital absence or deformity of nails that has material basis in heterozygous mutation in the COL7A1 gene on chromosome 3p21.31.
Identifier: DOID:0111347
Synonyms: EBD, Bart type; epidermolysis bullosa dystrophica, Bart type
Parent terms: is a physical disorder; is a autosomal dominant dystrophic epidermolysis bullosa
Evidence codes: IEA electronic annotation

Associated genes (2):
- col7a1.S (collagen type VII alpha 1 chain S homeolog): implicated via orthology, IEA based on COL7A1 (Hsa)
- col7a1.L (collagen type VII alpha 1 chain L homeolog): implicated via orthology, IEA based on COL7A1 (Hsa)
